# PD090377

Organism: Homo sapiens
Source: Probes & Drugs

Targets (9):
- ADRA1A (adrenoceptor alpha 1A): biochemical pActivity 6.29
- ADRA1B (adrenoceptor alpha 1B): biochemical pActivity 6.29
- ADRA1D (adrenoceptor alpha 1D): biochemical pActivity 6.29
- ADRA2A (adrenoceptor alpha 2A): biochemical pActivity 5.19
- ADRA2B (adrenoceptor alpha 2B): biochemical pActivity 5.19
- ADRA2C (adrenoceptor alpha 2C): biochemical pActivity 5.19
- HTR1A (5-hydroxytryptamine receptor 1A): biochemical pActivity 5.0
- HTR2A (5-hydroxytryptamine receptor 2A): biochemical pActivity 5.0
- HTR2C (5-hydroxytryptamine receptor 2C): biochemical pActivity 7.3
